Organism: Saccharomyces cerevisiae
Source: YeastEnrichr library GO Molecular Function 2018
Set type: genes annotated to a Gene Ontology molecular function

Genes (14):
- ETP1 (Etp1p)
- KAP104 (Kap104p)
- KAP120 (karyopherin KAP120)
- KAP122 (Kap122p)
- KAP123 (karyopherin KAP123)
- KAP95 (karyopherin beta)
- MTR10 (mRNA transport regulator MTR10)
- NSR1 (Nsr1p)
- NUP1 (FG-nucleoporin NUP1)
- NUP100 (FG-nucleoporin NUP100)
- NUP116 (FG-nucleoporin NUP116)
- NUP145 (nucleocytoplasmic transporter NUP145)
- PSE1 (importin PSE1)
- SRP1 (karyopherin alpha)

Gene set: nuclear localization sequence binding (GO:0008139)
